Organism: Homo sapiens
Source: Enrichr library ARCHS4 IDG Coexp
Set type: genes whose expression correlates most with the named gene across public RNA-seq samples
Resource: http://amp.pharm.mssm.edu/archs4

Genes (299):
SPTBN1, FSCN1, MAST2, KDM5C, GALNT2, PTPN23, NFIC, MPRIP, SLC39A7, GNAS, FAM168A, USP5, PTPRK, CCDC85C, CLIP2, LAMB1, DOCK1, PCNX3, YAP1, BCAR1, SBF1, EIF4G1, MAP7D1, AGRN, AP1S1,
BCL2L2, PRKACA, PLEC, PTMS, CLUH, FLNB, U2AF2, MYO1C, ERF, CUL7, CAPN2, TNRC18, WIZ, DAG1, GBF1, MTA1, SH3BP4, EPS8L2, PLCB3, CLTC, RHBDF1, NHERF2, ARHGEF17, LSM14B, ECPAS,
PRPF8, SERPINH1, BAG6, MGAT4B, SCAF1, ZNF512B, GIPC1, MAP4, SEMA3F, SREBF2, ABL1, CDK16, RAB11FIP5, HSPG2, IRS1, PCDH1, ARHGEF11, DDR1, SEC16A, PTPN11, TJP1, HDLBP, NCKAP1, PRRC2A, NFE2L1,
PLXNA1, CARM1, SEPTIN8, CD276, P4HB, GNA11, CHD3, MYH9, EEF2, ATP13A2, NOMO2, RAB11FIP3, TAOK2, PKD1, LAMB2, AP2B1, AP2A2, CD151, ATP1A1, NACC2, TRAF7, UPF1, SMTN, ECE1, PDXK,
HTT, SEC61A1, KLC2, LAMA5, TRIM28, B4GALT2, SGSM2, PRRC2B, DYNLL2, LASP1, CTNNA1, FAM168B, ACTN1, CNOT12, AGAP3, PIEZO1, SREBF1, TEAD1, NOP9, LLGL1, DAPK3, PLEKHM2, MINK1, ARHGAP23, TBC1D16,
LRP5, ZBTB12, KIF1C, SDF4, BOK, MRC2, YWHAG, SELENON, SPTAN1, HNRNPUL2-BSCL2, CAPNS1, TSPAN9, MTCL2, CENPB, DYNC1H1, ATP9A, ATN1, LAMP1, GPC1, PLCG1, GANAB, ADGRL1, NELFB, ACACA, HYOU1,
AP3D1, TTYH3, ZNF664, ARHGAP35, RAB5B, TOM1L2, INPPL1, CUEDC1, SCRIB, MTCH1, AMOTL2, HDGF, PTPA, PPP1R26, CDC42EP1, PXDN, UBFD1, DAB2IP, PIP4K2B, AKT1, CTNND1, CTIF, CLPTM1, ADAM15, CELSR2,
ARF3, SKI, SMG5, FBXL19, RABL6, DNAJC5, GTF3C1, NACC1, FKBP10, CMTM4, NLGN2, RAI1, GNB1, MEGF8, NCOR2, ADD1, ITGAV, SENP3, COL4A2, COL18A1, PKM, GCN1, ZFAND3, FGFRL1, HUWE1,
ATP2A2, INF2, NEURL4, TMEM63B, PRR12, PLXNB2, ARFGAP1, PLXNB1, FAT1, MLEC, CIC, NDST1, LMNB2, STRN4, NECTIN2, CLSTN1, HNRNPUL1, PIP5K1C, RRBP1, PTPRF, TIMP2, ZC3H7B, LRP1, SIN3B, EPHB4,
TRIO, ABR, GIT1, DLG5, PACS2, GRINA, SACK1H, B4GALNT4, BTBD2, LRFN4, SUPT6H, RAD23B, PRKCSH, SH3GLB2, SNX33, KIRREL1, PIK3R2, DVL1, MTSS2, PTPRS, SHC1, SLC4A2, NEO1, CD81, LAMC1,
FASN, MYOF, FLNA, CAVIN1, PTPRU, YKT6, NUCB1, NOMO1, ATXN7L3, ZHX3, DLST, TMEM132A, CYFIP1, SH3PXD2A, ERGIC1, CRTAP, ZCCHC24, ITPR3, DNAJB2, ARHGEF12, LZTS2, ANKRD52, LARP1, BCL9L, PTK7,
ATRN, BLTP2, UBA1, SCARB2, CSRP1, NHSL3, TMEM184B, CHPF, PLEKHG5, APP, TBC1D9B, CASKIN2, GPR107, DCTN1, NIBAN2, APLP2, SPTBN2, ITGB5, DVL3, NUMA1, TNS2, INTS1, ACTN4, TNPO2

Gene list: CDC42BPB IDG kinase ARCHS4 coexpression
